761437-28-9
Homo sapiens, DSigDB

Evidence: kinase inhibitor profiling, Roche panel

Targets (11):
- IGF1R (insulin like growth factor 1 receptor): Ki 3.98107 nM
- INSR (insulin receptor): Ki 5.01187 nM
- LRRK2 (leucine rich repeat kinase 2): Ki 2.51189 nM
- MAPK8 (mitogen-activated protein kinase 8): Ki 7.94328 nM
- FER (FER tyrosine kinase): Ki 10.0 nM
- PLK4 (polo like kinase 4): Ki 3.98107 nM
- PTK2 (protein tyrosine kinase 2): Ki 1.58489 nM
- ROS1 (ROS proto-oncogene 1, receptor tyrosine kinase): Ki 5.01187 nM
- MAPK10 (mitogen-activated protein kinase 10): Ki 3.16228 nM
- CAMKK2 (calcium/calmodulin dependent protein kinase kinase 2): Ki 1.25893 nM
- LTK (leukocyte receptor tyrosine kinase): Ki 7.94328 nM
